Organism: Rattus norvegicus
Source: Alliance of Genome Resources disease annotations
Evidence codes: IEA electronic annotation

Associated genes (1):
- Mns1 (meiosis-specific nuclear structural 1): implicated via orthology, IEA based on MNS1 (Hsa)

Disease: visceral heterotaxy 9
A visceral heterotaxy that is characterized by randomization of organ laterality, resulting in defects such as situs inversus and dextrocardia and that has material basis in homozygous mutation in the MNS1 gene on chromosome 15q21.
Identifier: DOID:0051023
Synonyms: autosomal visceral heterotaxy-9 with male infertility; HTX9; Visceral Heterotaxy 9, Autosomal
Parent terms: is a autosomal recessive disease; is a male infertility; is a Visceroatrial Heterotaxy, Autosomal Recessive
